microRNA set: Dennd5a
Species: Mus musculus
Database: miEAA, miRTarBase mature

microRNAs (1):
- mmu-miR-19b-3p
